# ump biosynthetic process

Organism: Homo sapiens
Source: Harmonizome dataset GO Biological Process Annotations 2015
Set type: biological process

The chemical reactions and pathways resulting in the formation of UMP, uridine monophosphate. (Gene Ontology, GO_0006222)

Genes (11):
CAD, CMPK1, DHODH, DPYD, UCK1, UCK2, UCKL1, UMPS, UPP1, UPP2, UPRT

Link: http://amigo.geneontology.org/amigo/term/GO:0006222
